Thyroid hypoplasia
Homo sapiens, Orphanet rare diseases and associated genes

Thyroid hypoplasia is a form of thyroid dysgenesis characterized by incomplete development of the thyroid gland that results in primary congenital hypothyroidism, a permanent thyroid deficiency that is present from birth.

Identifier: ORPHA:95720
Parent terms: is a Congenital hypothyroidism due to developmental anomaly; is a Congenital thyroid malformation without hypothyroidism

Associated genes (3):
- PAX8 (paired box 8): disease-causing germline mutation(s) (loss of function), PMID:11232006 PMID:11502839 PMID:25146893
- SLC26A4 (solute carrier family 26 member 4): disease-causing germline mutation(s) (loss of function), PMID:24248179
- TSHR (thyroid stimulating hormone receptor): disease-causing germline mutation(s) (loss of function), PMID:25153578 PMID:25905381
